# TRAF3

Organism: Homo sapiens
Source: Harmonizome dataset Pathway Commons Protein-Protein Interactions
Set type: interacting protein
Association: protein-protein associations from low-throughput or high-throughput protein-protein interaction data
Measurement: association by data aggregation

TNF receptor-associated factor 3. The protein encoded by this gene is a member of the TNF receptor associated factor (TRAF) protein family. TRAF proteins associate with, and mediate the signal transduction from, members of the TNF receptor (TNFR) superfamily. This protein participates in the signal transduction of CD40, a TNFR family member important for the activation of the immune response. This protein is found to be a critical component of the lymphotoxin-beta receptor (LTbetaR) signaling complex, which induces NF-kappaB activation and cell death initiated by LTbeta ligation. Epstein-Barr virus encoded latent infection membrane protein-1 (LMP1) can interact with this and several other members of the TRAF family, which may be essential for the oncogenic effects of LMP1. Several alternatively spliced transcript variants encoding three distinct isoforms have been reported. [provided by RefSeq, Dec 2010] (NCBI Entrez Gene Database, 7187)

Genes (162):
ABCC1, AGTR1, ALPL, APBA3, APOBEC3C, ARRB2, AZI2, BEX3, BIRC2, BIRC3, BRAF, CALCOCO2, CASP3, CBLB, CD14, CD27, CD40, CD40LG, CDC40, CFLAR, CLGN, COG5, COG7, CTBP1, CTBP2,
DAXX, DCAF7, DIABLO, DYRK1A, EDA2R, EDAR, ETV6, EWSR1, FAS, GALC, GRIN1, GRIN2D, HCFC1, IFT54, IKBKE, IKBKG, IL15, IL1B, IL1RAP, IRF1, IRF3, IRF7, KDM1A, KEAP1, LTBR,
LY96, MAP2K1, MAP3K14, MAP3K5, MAPK10, MAPK8, MAPK9, MAVS, MIB1, MTPAP, MYD88, MYT1, N4BP1, NFATC2IP, NFKB2, NGFR, NLRX1, NMRAL1, NUP62, OPTN, ORC3, OTUB1, OTUB2, OTUD5, PALD1,
PDLIM7, PLXDC2, PPP1CC, PPP3CA, PPP3R1, PTPN11, RBCK1, RBM14, RIGI, RIPK1, RIPK2, RNF216, RNF31, RPS27A, RRAS2, SAR1A, SARM1, SEC16A, SEC63, SKIC8, SNAP29, SRC, STING1, STK11IP, SUMO1,
SUMO2, SYK, TAB1, TANK, TAX1BP1, TBK1, TDP2, TFG, TICAM1, TICAM2, TLR3, TLR4, TLR9, TNFRSF11A, TNFRSF12A, TNFRSF13B, TNFRSF13C, TNFRSF14, TNFRSF17, TNFRSF18, TNFRSF19, TNFRSF1A, TNFRSF1B, TNFRSF4, TNFRSF8,
TNFRSF9, TNFSF14, TNIP1, TOLLIP, TRADD, TRAF1, TRAF2, TRAF3IP2, TRAF3IP3, TRAF5, TRAF6, TRAIP, TRIM37, TRMT2A, TROAP, TXLNA, UBA1, UBC, UBE2I, UBE2O, UBR4, UBR5, UCHL1, UGGT1, UNC93B1,
USO1, USP15, USP7, USP9X, VPS35, WDR1, WDR5, WDR82, XIAP, ZBP1, ZMYND11, ZNF516

Link: http://www.ncbi.nlm.nih.gov/gene/7187
